DLX5
Homo sapiens, Harmonizome dataset Pathway Commons Protein-Protein Interactions

distal-less homeobox 5. This gene encodes a member of a homeobox transcription factor gene family similiar to the Drosophila distal-less gene. The encoded protein may play a role in bone development and fracture healing. Mutation in this gene, which is located in a tail-to-tail configuration with another member of the family on the long arm of chromosome 7, may be associated with split-hand/split-foot malformation. [provided by RefSeq, Jul 2008] (NCBI Entrez Gene Database, 1749)

Link: http://www.ncbi.nlm.nih.gov/gene/1749
Set type: interacting protein
Association: protein-protein associations from low-throughput or high-throughput protein-protein interaction data
Measurement: association by data aggregation

Genes (10):
- DLX2 (distal-less homeobox 2)
- HOXC8 (homeobox C8)
- MAGED1 (MAGE family member D1)
- MSX1 (msh homeobox 1)
- MSX2 (msh homeobox 2)
- NCOA2 (nuclear receptor coactivator 2)
- SOX10 (SRY-box transcription factor 10)
- SOX8 (SRY-box transcription factor 8)
- SPEN (spen family transcriptional repressor)
- UBC (ubiquitin C)
